follicle-stimulating hormone secretion (GO:0046884)
Homo sapiens, miEAA, GO Annotations indirect mature

microRNAs (5):
hsa-miR-1226-3p hsa-miR-128-3p hsa-miR-137-3p hsa-miR-206 hsa-miR-22-3p
